# viral budding via host ESCRT complex

Organism: Danio rerio
Source: Gene Ontology annotations
Aspect: biological process
Evidence codes: IEA electronic annotation

Viral budding which uses a host ESCRT protein complex, or complexes, to mediate the budding process.

Genes annotated directly (1):
- vps37ba (VPS37B subunit of ESCRT-I a): involved in, IEA

Identifier: GO:0039702
Parent terms: is a viral budding
